Hirschsprung disease
Homo sapiens, Orphanet rare diseases and associated genes

A rare congenital intestinal motility disorder that is characterized by signs of intestinal obstruction due to the presence of an aganglionic segment of variable extent in the terminal part of the colon.

Identifier: ORPHA:388
Parent terms: is a Rare disease involving intestinal motility

Associated genes (14):
- ABCD1 (ATP binding cassette subfamily D member 1): disease-causing germline mutation(s), PMID:33151932
- ATP7A (ATPase copper transporting alpha): disease-causing germline mutation(s), PMID:33151932
- ECE1 (endothelin converting enzyme 1): major susceptibility factor, PMID:20301612
- EDN3 (endothelin 3): major susceptibility factor, PMID:20301612
- EDNRB (endothelin receptor type B): major susceptibility factor, PMID:20301612
- ERBB2 (erb-b2 receptor tyrosine kinase 2): disease-causing germline mutation(s), PMID:33497358
- ERBB3 (erb-b2 receptor tyrosine kinase 3): disease-causing germline mutation(s), PMID:33497358
- GDNF (glial cell derived neurotrophic factor): major susceptibility factor, PMID:20301612
- NRTN (neurturin): major susceptibility factor, PMID:20301612
- RET (ret proto-oncogene): disease-causing germline mutation(s), PMID:31609069
- SEMA3C (semaphorin 3C): major susceptibility factor, PMID:25839327
- SEMA3D (semaphorin 3D): major susceptibility factor, PMID:25839327
- SMO (smoothened, frizzled class receptor): disease-causing germline mutation(s), PMID:32413283
- SREBF1 (sterol regulatory element binding transcription factor 1): disease-causing germline mutation(s), PMID:33151932
